Organism: Mus musculus
Source: Gene Ontology annotations
Aspect: biological process
Evidence codes: IDA direct assay; IMP mutant phenotype; ISO sequence orthology

Genes annotated directly (5):
- Nostrin (nitric oxide synthase trafficker): involved in, IDA PMID:28235804
- Gla (galactosidase, alpha): involved in, IMP PMID:15668341
- Cav3 (caveolin 3): acts upstream of or within, IMP (negatively regulates nitric-oxide synthase activity) PMID:11159934
- Nosip (nitric oxide synthase interacting protein): involved in, IMP PMID:16135813; ISO
- Cav1 (caveolin 1, caveolae protein): acts upstream of or within, IMP (negatively regulates nitric-oxide synthase activity; has input Nos3) PMID:16380094; IMP PMID:18951881 | involved in, IDA PMID:11100121; IMP PMID:11498544; IMP PMID:19487814

Genes annotated directly: involved in, ISO (4):
Cnr2, Arg2, Gsk3b, Cnr1

GO term: negative regulation of nitric-oxide synthase activity
Any process that stops or reduces the activity of the enzyme nitric-oxide synthase.
Identifier: GO:0051001
Synonyms: down regulation of nitric-oxide synthase activity; down-regulation of nitric-oxide synthase activity; downregulation of nitric-oxide synthase activity; negative regulation of NOS activity
Parent terms: is a regulation of nitric-oxide synthase activity; is a negative regulation of oxidoreductase activity
